# KML-1

Organism: Homo sapiens
Source: Enrichr library DepMap CRISPR GeneDependency CellLines 2023
Set type: genes whose CRISPR knockout reduces the fitness of a cancer cell line
Resource: https://depmap.org/

Genes (373):
NONO, MEF2B, MRPL17, UCK2, VPS39, THRAP3, TBC1D10B, UBE2J2, OR8I2, TEDC2, SDHB, GLRX2, CUX1, PIAS1, POGZ, CEPT1, TEFM, CACNA1G, HSD17B12, CYB5B, CHCHD3, SETD2, DNAJB12, DIS3L, PTDSS1,
REG1B, SH3GL1, ZDHHC20, KPNA2, HNF1B, MRPS7, TAF13, GOSR1, CCNE1, FLII, PFDN4, CDK6, GMNN, SLC29A2, EARS2, CLPB, LIN9, RSPH9, RASD2, MRPS15, AFF2, RGP1, COX11, ASCC3, EP300,
COA5, MEN1, ECT2L, PDCD6IP, TCERG1, TAF4, VEZF1, MIOS, FOXO3, DTX3L, CD3D, FAM50A, PROCA1, POLG2, PRDM10, DYNC1LI1, MRPL47, CDS2, TIMMDC1, ZRANB2, UBE2S, SALL4, RAB1A, YTHDF2, TADA2B,
VTI1B, MBNL1, SMS, OR1D5, HSP90AB1, ATP5PO, NFYA, IGFBP7, PSMB11, ATP1B3, TNPO1, RUNX1T1, FAM117A, MANF, HDHD3, ARHGEF2, GABPB2, RCOR1, NSMF, LAMTOR4, KRTAP10-9, ITSN2, ZFX, TMT1A, SUGP2,
MICOS10, FPGS, FKBP1A, HSF1, PPIH, PTPRU, FNDC9, MCIDAS, ZC3H13, RRAGA, BTBD9, KLHL27, TADA1, NDE1, HESX1, SUZ12, BCL6, COG6, LAMTOR1, SYNCRIP, MRPS26, SLC20A1, YLPM1, SLC25A46, KHDC4,
CD276, COXFA4, HAPLN2, CNTN1, REM1, RASGRP3, RRAGC, SLC25A38, TK1, EED, PPIAL4G, SLC4A7, EIF3K, TM2D2, SVBP, PRAMEF12, PIM1, GLIPR2, TXNRD1, KRTCAP3, COG4, DPH6, AURKAIP1, TYRO3, PHF12,
ZNF98, KMT2E, NDUFA13, ATXN2, C1QTNF5, ZNF469, TAF6L, VOPP1, FBXO7, IWS1, CFDP1, ADSS2, RND1, PLEKHF2, LST1, RNF40, MRPS31, CDK2AP2, COA7, PDCL3, PPCS, NAMPT, CARM1, SSH2, MED24,
INHBE, PRCC, HOXD13, GNB1, RBM15, TUBE1, NSMCE1, DENND5A, CRB2, TACC3, PDSS1, DPM3, RICTOR, LAP3, LYPD2, IDH3A, OLA1, POLR2M, DAND5, ISCA1, SEPHS2, SLIRP, MMGT1, ELAVL1, IQCB1,
AKT2, MED19, TAFAZZIN, SPICE1, EPC1, MED10, TBL1XR1, MAP2K7, SP2, AARS2, STX4, PTTG1, RAB15, NAA38, ATP5ME, PIGM, CCND3, ELOVL1, PTH1R, CABIN1, PYM1, RIF1, EBF1, STK11, MYL4,
ANAPC13, ARL4D, VPS36, ELOA, BRD7, CHTF18, DARS2, CNN2, PDK2, KDM8, ARHGAP11A, GOLGA8N, IPPK, COQ2, METTL17, LHX4, VPS53, EPOP, GZMB, SMIM7, RAB11A, TMOD4, RAB6A, JADE2, ELOF1,
KHSRP, SREBF2, YEATS2, WDR76, RPE65, SELENOW, HEXIM1, SETDB1, GPR137C, TBC1D10C, SERF2, TRNAU1AP, FANCM, CNIH4, UBAP2L, AQP6, PRRC2A, PIK3R5, PTBP1, MYB, SPRING1, PRUNE1, HARS2, MRPS27, GOLGA8R,
TTC7A, CEP72, UBE2Q1, NDUFS1, UBA6, OR4K1, PIF1, FHOD1, PYURF, PSMG1, CKS2, CWC25, TPK1, ESYT1, NDUFB4, FOXK1, KNTC1, PQBP1, USP34, MZT2A, MBTPS2, MDH2, ADCY3, DIAPH1, C1QBP,
SKIC3, NUPR2, OR2V1, OR7G2, FARS2, CXXC1, CHST11, TRIP12, NUP35, RPRD2, MIX23, ATRX, SPATA31A7, MARCHF5, RBM5, KRAS, ARHGEF5, FGD6, ATP5MC1, PDZK1, MT2A, MRPL9, MRPL58, GNA13, MAST2,
RHOA, EMC4, GOLGA6B, SOWAHC, LLPH, LARS2, DNAJA1, ABHD17A, EGFL7, CERS2, TADA3, PIK3CG, FAR2, CACYBP, INTS13, AK2, KIF14, MAPKAP1, USE1, MLLT10, AIFM1, PARS2, PIK3R4, POU2AF1, DNAH2,
PGP, TADA2A, OVGP1, CHM, SMIM5, CLCC1, SMARCA4, FH, STAG2, AVEN, PRKAG1, CENPX, AGAP9, MRPS30, NAA30, SUPT20H, SSC4D, GGNBP2, PRAMEF14, ERAL1, DLST, CASC3, CDK5RAP3
